# PAX5 (paired box 5) (part 3 of 4)

Organism: Homo sapiens
Source: TFLink, small- and large-scale evidence

Targets, continued:
MRPS33, MRPS34, MRPS35, MRPS5, MRPS6, MRPS7, MRPS9, MRRF, MRS2, MRTFA, MRTFB, MRTO4, MS4A1, MS4A14, MS4A18, MS4A6A, MS4A7, MSANTD1, MSANTD2, MSANTD3, MSANTD4, MSC, MSGN1, MSH2, MSH3,
MSH4, MSH5, MSH6, MSI1, MSI2, MSL1, MSL2, MSL3, MSLNL, MSMO1, MSMP, MSN, MSRA, MSRB1, MSRB2, MSRB3, MST1, MST1R, MSTO1, MSX1, MT-ND1, MT1E, MT1F, MT1G, MT1H,
MT1M, MT1X, MT2A, MTA1, MTA2, MTA3, MTAP, MTBP, MTCH1, MTCH2, MTCL1, MTCL2, MTCP1, MTDH, MTERF1, MTERF2, MTERF3, MTERF4, MTF1, MTF2, MTFMT, MTFP1, MTFR1, MTFR1L, MTFR2,
MTG1, MTG2, MTHFD1, MTHFD1L, MTHFD2, MTHFD2L, MTHFR, MTHFS, MTHFSD, MTIF2, MTIF3, MTLN, MTM1, MTMR1, MTMR10, MTMR12, MTMR14, MTMR2, MTMR3, MTMR4, MTMR9, MTNAP1, MTO1, MTOR, MTPAP,
MTPN, MTR, MTRES1, MTREX, MTRF1, MTRF1L, MTRFR, MTRR, MTTP, MTURN, MTUS1, MTUS2, MTX1, MTX2, MTX3, MUC1, MUC13, MUC17, MUCL1, MUL1, MUS81, MUTYH, MVB12A, MVD, MVK,
MVP, MX1, MX2, MXD1, MXD3, MXD4, MXI1, MXRA7, MXRA8, MYADM, MYB, MYBBP1A, MYBL1, MYBL2, MYBPC1, MYBPC2, MYBPH, MYBPHL, MYC, MYCBP, MYCBP2, MYCBPAP, MYCL, MYCN, MYD88,
MYDGF, MYEF2, MYEOV, MYG1, MYH10, MYH6, MYH9, MYL11, MYL12A, MYL12B, MYL4, MYL5, MYL6, MYL6B, MYLIP, MYLK, MYLK3, MYNN, MYO10, MYO15A, MYO15B, MYO16, MYO18A, MYO19, MYO1B,
MYO1C, MYO1D, MYO1E, MYO1F, MYO1G, MYO3B, MYO5A, MYO5B, MYO5C, MYO6, MYO7A, MYO7B, MYO9A, MYO9B, MYOCD, MYOF, MYOM1, MYOM2, MYOM3, MYORG, MYOZ3, MYPN, MYPOP, MYRF, MYSM1,
MYT1, MZB1, MZF1, MZT1, MZT2A, MZT2B, N4BP2, N4BP2L1, N4BP2L2, N4BP3, NAA10, NAA15, NAA16, NAA20, NAA25, NAA30, NAA35, NAA38, NAA40, NAA50, NAA60, NAA80, NAAA, NAB1, NAB2,
NABP1, NABP2, NACA, NACC1, NADK, NADK2, NADSYN1, NAE1, NAF1, NAGA, NAGK, NAGLU, NAGPA, NAGS, NAIF1, NAMPT, NANOS1, NANOS3, NANP, NANS, NAP1L1, NAP1L4, NAPA, NAPB, NAPEPLD,
NAPG, NAPRT, NAPSA, NARF, NARS1, NARS2, NASP, NAT10, NAT14, NAT8, NAT9, NATD1, NAV2, NAXD, NAXE, NBAS, NBDY, NBEA, NBEAL1, NBEAL2, NBL1, NBN, NBPF1, NBPF11, NBPF12,
NBPF14, NBPF19, NBPF26, NBR1, NCALD, NCAM1, NCAPD2, NCAPD3, NCAPG, NCAPG2, NCAPH, NCAPH2, NCBP1, NCBP2, NCBP2AS2, NCBP3, NCCRP1, NCDN, NCEH1, NCF2, NCF4, NCK1, NCK2, NCKAP1L, NCKAP5L,
NCKIPSD, NCLN, NCOA1, NCOA2, NCOA3, NCOA4, NCOA5, NCOA6, NCOA7, NCOR1, NCOR2, NCR1, NCR2, NCR3, NCR3LG1, NCSTN, NDC1, NDC80, NDE1, NDEL1, NDFIP2, NDOR1, NDRG1, NDRG2, NDRG3,
NDRG4, NDST1, NDST2, NDST3, NDUFA1, NDUFA10, NDUFA11, NDUFA12, NDUFA13, NDUFA2, NDUFA3, NDUFA5, NDUFA6, NDUFA7, NDUFA8, NDUFA9, NDUFAB1, NDUFAF1, NDUFAF2, NDUFAF3, NDUFAF4, NDUFAF5, NDUFAF6, NDUFAF7, NDUFAF8,
NDUFB1, NDUFB10, NDUFB11, NDUFB2, NDUFB3, NDUFB4, NDUFB5, NDUFB6, NDUFB7, NDUFB8, NDUFB9, NDUFC1, NDUFC2, NDUFC2-KCTD14, NDUFS1, NDUFS2, NDUFS3, NDUFS4, NDUFS5, NDUFS6, NDUFS7, NDUFS8, NDUFV1, NDUFV2, NDUFV3,
NEBL, NECAB2, NECAB3, NECAP1, NECAP2, NECTIN1, NECTIN2, NEDD1, NEDD4, NEDD4L, NEDD8, NEDD8-MDP1, NEDD9, NEFH, NEGR1, NEIL1, NEIL2, NEIL3, NEK1, NEK10, NEK11, NEK2, NEK3, NEK4, NEK5,
NEK6, NEK7, NEK8, NEK9, NELFA, NELFB, NELFCD, NELFE, NELL1, NEMF, NEMP1, NEMP2, NENF, NEO1, NET1, NETO2, NEU1, NEU3, NEU4, NEURL1, NEURL2, NEURL3, NEURL4, NEUROD2, NEUROG2,
NEUROG3, NEXN, NF1, NF2, NFAM1, NFAT5, NFATC1, NFATC2IP, NFATC3, NFATC4, NFE2L1, NFE2L2, NFE2L3, NFIA, NFIB, NFIC, NFIL3, NFIX, NFKB1, NFKB2, NFKBIA, NFKBIB, NFKBID, NFKBIE, NFKBIL1,
NFKBIZ, NFRKB, NFS1, NFU1, NFX1, NFXL1, NFYA, NFYB, NFYC, NGDN, NGFR, NGLY1, NGRN, NHEJ1, NHERF1, NHERF2, NHLRC1, NHLRC2, NHLRC3, NHLRC4, NHP2, NHSL1, NHSL3, NIBAN1, NIBAN2,
NIBAN3, NICN1, NICOL1, NID1, NIF3L1, NIFK, NIM1K, NIN, NINJ1, NINJ2, NINL, NIP7, NIPA1, NIPA2, NIPAL1, NIPAL2, NIPAL3, NIPBL, NIPSNAP1, NIPSNAP2, NIPSNAP3A, NIPSNAP3B, NISCH, NIT1, NIT2,
NKAIN1, NKAIN2, NKAIN4, NKAP, NKAPD1, NKD1, NKD2, NKG7, NKIRAS1, NKIRAS2, NKRF, NKTR, NKX2-3, NKX6-3, NLE1, NLGN1, NLGN2, NLGN3, NLK, NLN, NLRC3, NLRC5, NLRP1, NLRP3, NLRP4,
NLRP7, NLRX1, NMB, NMD3, NME1, NME2, NME3, NME4, NME5, NME6, NME7, NME9, NMNAT1, NMNAT3, NMRAL1, NMRK1, NMT1, NMT2, NMUR1, NNT, NOA1, NOAZFP, NOB1, NOC2L, NOC3L,
NOC4L, NOCT, NOD1, NOD2, NOG, NOL10, NOL11, NOL12, NOL3, NOL4, NOL4L, NOL6, NOL7, NOL8, NOL9, NOLC1, NOM1, NOP10, NOP14, NOP16, NOP2, NOP53, NOP56, NOP58, NOP9,
NOPCHAP1, NOS1AP, NOS3, NOSIP, NOTCH1, NOTCH2, NOTCH2NLA, NOTCH4, NOTUM, NOVA2, NOXA1, NOXO1, NPAS1, NPAS3, NPAT, NPB, NPC1, NPC2, NPDC1, NPEPL1, NPEPPS, NPFF, NPHP1, NPHP3, NPHP4,
NPHS1, NPIPB2, NPL, NPLOC4, NPM1, NPM2, NPM3, NPPA, NPPB, NPPC, NPR1, NPR3, NPRL2, NPRL3, NPTN, NPTX1, NPW, NPY, NQO1, NQO2, NR1D1, NR1D2, NR1H2, NR1H3, NR1I2,
NR1I3, NR2C1, NR2C2, NR2C2AP, NR2F1, NR2F2, NR2F6, NR3C1, NR3C2, NR4A1, NR4A2, NR4A3, NR6A1, NRARP, NRAS, NRBF2, NRBP1, NRBP2, NRCAM, NRDC, NRDE2, NREP, NRF1, NRG1, NRG2,
NRG4, NRGN, NRIP1, NRIP3, NRL, NRM, NRN1, NRP2, NRROS, NRSN2, NRXN2, NRXN3, NSA2, NSD1, NSD2, NSD3, NSDHL, NSFL1C, NSG2, NSL1, NSMAF, NSMCE1, NSMCE2, NSMCE3, NSMCE4A,
NSMF, NSRP1, NSUN2, NSUN3, NSUN4, NSUN5, NSUN6, NSUN7, NT5C, NT5C1A, NT5C2, NT5C3A, NT5C3B, NT5DC1, NT5DC2, NT5DC3, NT5DC4, NT5E, NT5M, NTAN1, NTAQ1, NTF3, NTHL1, NTMT1, NTN1,
NTN3, NTN4, NTNG1, NTNG2, NTPCR, NTRK1, NTRK2, NUAK2, NUB1, NUBP1, NUBP2, NUBPL, NUCB1, NUCB2, NUCKS1, NUCLEOLIN, NUDC, NUDCD1, NUDCD2, NUDCD3, NUDT1, NUDT11, NUDT12, NUDT13, NUDT14,
NUDT15, NUDT16, NUDT16L1, NUDT17, NUDT18, NUDT19, NUDT2, NUDT21, NUDT22, NUDT3, NUDT4, NUDT4B, NUDT5, NUDT6, NUDT7, NUDT8, NUDT9, NUF2, NUFIP1, NUFIP2, NUGGC, NUMA1, NUMB, NUMBL, NUP107,
NUP133, NUP153, NUP155, NUP160, NUP188, NUP205, NUP210, NUP214, NUP37, NUP42, NUP43, NUP50, NUP54, NUP58, NUP62, NUP62CL, NUP85, NUP88, NUP93, NUP98, NUS1, NUSAP1, NUTF2, NUTM1, NVL,
NWD1, NXF1, NXN, NXPE3, NXPH3, NXPH4, NXT1, NXT2, NYAP1, NYX, OAF, OARD1, OAS1, OAS2, OAS3, OASL, OAT, OAZ1, OAZ2, OAZ3, OBI1, OBSCN-AS1, OBSL1, OCC1, OCEL1,
OCIAD1, OCIAD2, OCLN, OCRL, OCSTAMP, ODAD1, ODAD3, ODAD4, ODAM, ODAPH, ODC1, ODF2, ODF2L, ODR4, OFD1, OGA, OGDH, OGDHL, OGFOD1, OGFOD2, OGFOD3, OGFR, OGFRL1, OGG1, OGT,
OIP5, OLA1, OLFM1, OLFM2, OLFML2A, OLFML2B, OLFML3, OMA1, ONECUT1, ONECUT2, OOEP, OPA1, OPA3, OPALIN, OPCML, OPLAH, OPN3, OPRL1, OPTN, OR2AG1, OR2AG2, OR2V2, OR4D11, OR51E2, OR9G4,
OR9Q2, ORAI1, ORAI2, ORAI3, ORC1, ORC2, ORC3, ORC4, ORC5, ORC6, ORMDL1, ORMDL2, ORMDL3, OS9, OSBP, OSBP2, OSBPL10, OSBPL11, OSBPL1A, OSBPL2, OSBPL3, OSBPL6, OSBPL7, OSBPL8, OSBPL9,
OSCAR, OSCP1, OSER1, OSGEP, OSGEPL1, OSGIN1, OSGIN2, OSM, OSR2, OST4, OSTC, OSTF1, OSTM1, OTOP2, OTUB1, OTUB2, OTUD1, OTUD3, OTUD4, OTUD5, OTUD6B, OTUD7A, OTUD7B, OTULIN, OTULINL,
OVCA2, OVOL1, OXA1L, OXCT1, OXLD1, OXNAD1, OXR1, OXSM, OXSR1, OXTR, P2RX1, P2RX4, P2RX5, P2RX6, P2RY1, P2RY10, P2RY11, P2RY12, P2RY6, P2RY8, P3H1, P3H2, P3H4, P4HA1, P4HA2,
P4HB, P4HTM, PA2G4, PAAF1, PAAT, PABIR1, PABIR2, PABPC1, PABPC1L, PABPC4, PABPN1, PABPN1L, PACC1, PACRG, PACRGL, PACS1, PACS2, PACSIN2, PACSIN3, PADI2, PAF1, PAFAH1B1, PAFAH1B2, PAFAH1B3, PAFAH2,
PAG1, PAGR1, PAH, PAICS, PAIP1, PAIP2, PAIP2B, PAK1, PAK1IP1, PAK2, PAK4, PAK5, PAK6, PALB2, PALD1, PALM, PALM2AKAP2, PALM3, PALS1, PALS2, PAM, PAM16, PAN2, PAN3, PANK1,
PANK2, PANK3, PANK4, PANO1, PANX1, PANX2, PAOX, PAPOLA, PAPOLG, PAPSS1, PAQR3, PAQR4, PAQR7, PAQR8, PAQR9, PARD3, PARD6A, PARD6B, PARG, PARK7, PARL, PARM1, PARN, PARP1, PARP10,
PARP11, PARP12, PARP14, PARP15, PARP16, PARP2, PARP3, PARP4, PARP6, PARP8, PARP9, PARPBP, PARS2, PARVB, PARVG, PASD1, PASK, PATJ, PATL1, PATL2, PATZ1, PAWR, PAX2, PAX5, PAX6,
PAX8, PAX9, PAXBP1, PAXIP1, PAXX, PBDC1, PBK, PBLD, PBRM1, PBX1, PBX2, PBX3, PBX4, PBXIP1, PC, PCBD2, PCBP1, PCBP2, PCBP3, PCBP4, PCCA, PCCB, PCDH1, PCDH19, PCDH7,
PCDH9, PCDHGA11, PCDHGB2, PCDHGB3, PCDHGB5, PCDHGB6, PCDHGB7, PCDHGC3, PCED1A, PCED1B, PCF11, PCGF2, PCGF3, PCGF5, PCGF6, PCID2, PCIF1, PCK2, PCLAF, PCM1, PCMT1, PCMTD1, PCMTD2, PCNA, PCNP,
PCNT, PCNX1, PCNX2, PCNX3, PCNX4, PCOLCE, PCP4L1, PCSK1, PCSK4, PCSK5, PCSK6, PCSK7, PCTP, PCYOX1, PCYOX1L, PCYT1A, PCYT2, PDAP1, PDCD1, PDCD10, PDCD11, PDCD1LG2, PDCD2, PDCD2L, PDCD4,
PDCD5, PDCD6, PDCD6IP, PDCD7, PDCL, PDCL2, PDCL3, PDE11A, PDE12, PDE1B, PDE2A, PDE3B, PDE4A, PDE4C, PDE4D, PDE5A, PDE6A, PDE6B, PDE6D, PDE6G, PDE7A, PDE7B, PDE8A, PDF, PDGFA,
PDGFB, PDGFRA, PDGFRB, PDHA1, PDHB, PDHX, PDIA2, PDIA3, PDIA4, PDIA5, PDIA6, PDIK1L, PDK1, PDK2, PDK3, PDLIM1, PDLIM2, PDLIM4, PDLIM5, PDLIM7, PDP1, PDP2, PDPK1, PDPR, PDRG1,
PDS5A, PDS5B, PDSS1, PDSS2, PDX1, PDXDC1, PDXK, PDXP, PDZD11, PDZD2, PDZD7, PDZD8, PDZD9, PDZK1, PDZRN3, PEA15, PEAK1, PEAK3, PEAR1, PEBP1, PEBP4, PECAM1, PECR, PEDS1, PEDS1-UBE2V1,
PEF1, PEG10, PELI1, PELI3, PELO, PELP1, PEMT, PENK, PEPD, PER1, PER2, PER3, PERP, PES1, PET100, PET117, PEX1, PEX10, PEX11A, PEX11B, PEX11G, PEX12, PEX13, PEX14, PEX16,
PEX19, PEX2, PEX26, PEX3, PEX39, PEX5, PEX5L, PEX6, PEX7, PFAS, PFDN2, PFDN4, PFDN5, PFDN6, PFKFB1, PFKFB2, PFKFB3, PFKFB4, PFKL, PFKM, PFKP, PFN1, PFN2, PFN3, PFN4,
PGAM1, PGAM2, PGAM5, PGAP1, PGAP2, PGAP3, PGAP4, PGAP6, PGBD1, PGBD2, PGBD3, PGBD4, PGBD5, PGCKA1, PGD, PGF, PGGHG, PGGT1B, PGK1, PGLS, PGM1, PGM2, PGM2L1, PGM3, PGP,
PGPEP1, PGPEP1L, PGRMC1, PGRMC2, PGS1, PHACTR1, PHACTR2, PHACTR4, PHAF1, PHAX, PHB1, PHB2, PHC1, PHC2, PHC3, PHETA1, PHETA2, PHF1, PHF10, PHF11, PHF12, PHF13, PHF14, PHF19, PHF2,
PHF20, PHF20L1, PHF21A, PHF21B, PHF23, PHF24, PHF3, PHF5A, PHF6, PHF7, PHF8, PHGDH, PHIP, PHKA2, PHKB, PHKG2, PHLDA1, PHLDA2, PHLDA3, PHLDB1, PHLDB3, PHLPP1, PHOSPHO1, PHOSPHO2, PHOX2A,
PHPT1, PHRF1, PHTF1, PHTF2, PHYH, PHYHD1, PHYHIPL, PHYKPL, PI16, PI4K2A, PI4K2B, PI4KA, PI4KB, PIANP, PIAS1, PIAS3, PIAS4, PIBF1, PICALM, PIDD1, PIERCE1, PIERCE2, PIEZO1, PIEZO2, PIF1,
PIGA, PIGB, PIGBOS1, PIGC, PIGF, PIGG, PIGH, PIGK, PIGL, PIGM, PIGN, PIGO, PIGP, PIGQ, PIGS, PIGT, PIGU, PIGV, PIGW, PIGX, PIGY, PIGZ, PIH1D1, PIH1D2, PIK3AP1,
PIK3C2A, PIK3C2B, PIK3C3, PIK3CA, PIK3CB, PIK3CD, PIK3CG, PIK3IP1, PIK3R1, PIK3R2, PIK3R3, PIK3R4, PIK3R5, PIK3R6, PIKFYVE, PILRA, PIM1, PIM2, PIM3, PIMREG, PIN1, PIN4, PINK1, PINLYP, PINX1,
PIP4K2A, PIP4K2B, PIP4K2C, PIP4P1, PIP4P2, PIP5K1A, PIP5K1B, PIP5K1C, PIP5KL1, PIPOX, PIR, PISD, PITHD1, PITPNA, PITPNC1, PITPNM1, PITPNM2, PITPNM3, PITRM1, PITX1, PITX3, PIWIL4, PJA1, PJA2, PJVK,
PKD1, PKD2, PKD2L2, PKDCC, PKHD1L1, PKIA, PKIB, PKIG, PKM, PKMYT1, PKN1, PKN2, PKN3, PKNOX1, PKP3, PKP4, PLA2G12A, PLA2G15, PLA2G2D, PLA2G2F, PLA2G4B, PLA2G4C, PLA2G4D, PLA2G4F, PLA2G6,
PLA2G7, PLAA, PLAAT2, PLAAT4, PLAC8, PLAC9, PLAG1, PLAGL1, PLAGL2, PLAT, PLAU, PLAUR, PLBD2, PLCB1, PLCB2, PLCB3, PLCD1, PLCD3, PLCE1, PLCG1, PLCG2, PLCL1, PLCL2, PLCXD1, PLCXD2,
PLD1, PLD2, PLD3, PLD6, PLEC, PLEK, PLEKHA1, PLEKHA2, PLEKHA3, PLEKHA4, PLEKHA6, PLEKHA8, PLEKHB1, PLEKHB2, PLEKHF1, PLEKHF2, PLEKHG1, PLEKHG2, PLEKHG3, PLEKHG4, PLEKHG5, PLEKHG7, PLEKHH1, PLEKHH3, PLEKHJ1,
PLEKHM1, PLEKHM2, PLEKHM3, PLEKHN1, PLEKHO1, PLEKHO2, PLEKHS1, PLGRKT, PLIN2, PLIN3, PLIN5, PLK1, PLK2, PLK3, PLK4, PLK5, PLLP, PLOD1, PLOD3, PLP2, PLPBP, PLPP1, PLPP3, PLPP5, PLPP6,
PLPPR2, PLPPR3, PLRG1, PLS1, PLSCR1, PLSCR2, PLSCR3, PLXDC1, PLXNA2, PLXNA3, PLXNB1, PLXNB2, PLXNB3, PLXNC1, PLXND1, PM20D2, PMAIP1, PMEL, PMEPA1, PMF1, PMFBP1, PML, PMM1, PMM2, PMP22,
PMPCA, PMPCB, PMS1, PMS2, PMVK, PNISR, PNKD, PNKP, PNLIPRP1, PNMA1, PNMT, PNN, PNO1, PNOC, PNPLA1, PNPLA3, PNPLA4, PNPLA6, PNPLA7, PNPLA8, PNPO, PNPT1, PNRC1, PNRC2, POC1A,
POC1B, POC1B-GALNT4, POC5, PODXL, PODXL2, POFUT1, POFUT2, POFUT3, POFUT4, POGK, POGLUT1, POGLUT2, POGLUT3, POGZ, POLA1, POLA2, POLB, POLD1, POLD2, POLD3, POLD4, POLDIP2, POLDIP3, POLE, POLE2,
POLE3, POLE4, POLG, POLG2, POLH, POLI, POLK, POLL, POLM, POLN, POLQ, POLR1A, POLR1B, POLR1C, POLR1D, POLR1E, POLR1F, POLR1G, POLR1H, POLR2A, POLR2B, POLR2C, POLR2D, POLR2E, POLR2F,
POLR2G, POLR2H, POLR2I, POLR2J, POLR2J3, POLR2K, POLR2L, POLR2M, POLR3A, POLR3B, POLR3C, POLR3D, POLR3E, POLR3F, POLR3G, POLR3H, POLR3K, POLRMT, POM121, POM121C, POM121L2, POMGNT1, POMGNT2, POMK, POMP,
POMT1, POMT2, PON1, PON2, PON3, POP1, POP4, POP5, POP7, POPDC1, POPDC3, POR, PORCN, POT1, POU2AF1, POU2AF3, POU2F1, POU2F2, POU2F3, POU3F1, POU3F2, POU3F3, POU4F1, POU4F2, POU6F1,
PPA1, PPA2, PPAN, PPARA, PPARD, PPARG, PPARGC1B, PPAT, PPCDC, PPCS, PPDPF, PPEF1, PPFIA1, PPFIA3, PPFIA4, PPFIBP1, PPFIBP2, PPHLN1, PPIA, PPIB, PPID, PPIE, PPIF, PPIG, PPIH,
PPIL2, PPIL3, PPIL4, PPIL6, PPIP5K2, PPM1A, PPM1B, PPM1D, PPM1E, PPM1F, PPM1G, PPM1H, PPM1J, PPM1K, PPM1L, PPM1M, PPM1N, PPME1, PPOX, PPP1CA, PPP1CB, PPP1CC, PPP1R10, PPP1R11, PPP1R12A,
PPP1R12B, PPP1R12C, PPP1R13B, PPP1R13L, PPP1R14B, PPP1R14C, PPP1R15A, PPP1R15B, PPP1R16A, PPP1R16B, PPP1R18, PPP1R2, PPP1R21, PPP1R35, PPP1R36, PPP1R37, PPP1R3B, PPP1R3C, PPP1R3D, PPP1R3E, PPP1R3F, PPP1R3G, PPP1R42, PPP1R7, PPP1R8,
PPP1R9B, PPP2CA, PPP2CB, PPP2R1A, PPP2R2A, PPP2R2D, PPP2R3B, PPP2R3C, PPP2R5A, PPP2R5B, PPP2R5C, PPP2R5D, PPP2R5E, PPP3CA, PPP3CB, PPP3CC, PPP3R1, PPP4C, PPP4R1, PPP4R2, PPP4R3A, PPP4R3B, PPP4R4, PPP5C, PPP5D1P,
PPP6C, PPP6R1, PPP6R2, PPP6R3, PPRC1, PPT1, PPT2, PPTC7, PPWD1, PPY, PQBP1, PRADC1, PRAF2, PRAG1, PRAM1, PRAME, PRC1, PRCC, PRCD, PRCP, PRDM1, PRDM10, PRDM11, PRDM14, PRDM15,
PRDM16, PRDM2, PRDM4, PRDM6, PRDM8, PRDX1, PRDX2, PRDX3, PRDX4, PRDX5, PRDX6, PREB, PRELID1, PRELID2, PRELID3A, PRELID3B, PRELP, PREP, PREPL, PREX1, PRF1, PRH1, PRICKLE1, PRICKLE2, PRICKLE3,
PRICKLE4, PRIM1, PRIM2, PRIMPOL, PRKAA1, PRKAA2, PRKAB1, PRKAB2, PRKACA, PRKACB, PRKAG1, PRKAG2, PRKAR1A, PRKAR1B, PRKAR2A, PRKAR2B, PRKCA, PRKCB, PRKCD, PRKCE, PRKCH, PRKCI, PRKCQ, PRKCSH, PRKCZ,
PRKD2, PRKD3, PRKDC, PRKN, PRKRA, PRKRIP1, PRKX, PRLR, PRMT1, PRMT2, PRMT2IP, PRMT3, PRMT5, PRMT6, PRMT7, PRMT9, PRND, PRNP, PROB1, PROCA1, PROKR1, PROM1, PRORP, PROSER1, PROSER2,
PROSER3, PRP4K, PRPF18, PRPF19, PRPF3, PRPF31, PRPF38A, PRPF38B, PRPF39, PRPF4, PRPF40A, PRPF40B, PRPF6, PRPF8, PRPH, PRPS1, PRPS2, PRPSAP1, PRPSAP2, PRR11, PRR12, PRR13, PRR14, PRR14L, PRR16,
PRR18, PRR25, PRR27, PRR29, PRR3, PRR34, PRR4, PRR5, PRR5-ARHGAP8, PRR7, PRRC1, PRRC2A, PRRC2B, PRRC2C, PRRG2, PRRG4, PRRT1, PRRT2, PRRT3, PRRT4, PRSS12, PRSS2, PRSS22, PRSS27, PRSS54,
PRSS55, PRSS56, PRTFDC1, PRTG, PRUNE1, PRXL2A, PRXL2B, PRXL2C, PSAP, PSAT1, PSCA, PSD, PSD3, PSD4, PSEN1, PSEN2, PSENEN, PSIP1, PSKH1, PSMA1, PSMA2, PSMA3, PSMA4, PSMA5, PSMA6,
PSMA7, PSMA8, PSMB1, PSMB10, PSMB2, PSMB3, PSMB4, PSMB5, PSMB6, PSMB7, PSMB8, PSMB9, PSMC1, PSMC2, PSMC3, PSMC3IP, PSMC4, PSMC5, PSMD1, PSMD10, PSMD11, PSMD12, PSMD13, PSMD14, PSMD2,
PSMD3, PSMD4, PSMD5, PSMD6, PSMD7, PSMD8, PSMD9, PSME1, PSME2, PSME3, PSME3IP1, PSME4, PSMF1, PSMG1, PSMG2, PSMG3, PSMG4, PSORS1C1, PSPC1, PSPH, PSRC1, PSTK, PSTPIP2, PTAFR, PTAR1,
PTBP1, PTBP2, PTBP3, PTCD1, PTCD2, PTCD3, PTCH1, PTCH2, PTCRA, PTDSS1, PTDSS2, PTEN, PTER, PTGER2, PTGER4, PTGES2, PTGES3, PTGES3L, PTGFRN, PTGR2, PTGR3, PTGS1, PTGS2, PTH1R, PTHLH,
PTK2, PTK2B, PTK6, PTK7, PTMA, PTMS, PTOV1, PTP4A1, PTP4A2, PTP4A3, PTPA, PTPDC1, PTPMT1, PTPN1, PTPN11, PTPN12, PTPN13, PTPN18, PTPN2, PTPN21, PTPN22, PTPN23, PTPN4, PTPN6, PTPN7,
PTPN9, PTPRA, PTPRCAP, PTPRD, PTPRE, PTPRF, PTPRG, PTPRJ, PTPRK, PTPRM, PTPRO, PTPRS, PTPRT, PTPRU, PTRH2, PTRHD1, PTS, PTTG1, PTTG1IP, PUDP, PUF60, PUM1, PUM2, PUM3, PURA,
PURB, PURG, PUS1, PUS10, PUS3, PUS7, PUS7L, PUSL1, PVRIG, PWP1, PWWP2A, PWWP2B, PWWP3A, PXDC1, PXK, PXMP2, PXMP4, PXN, PXT1, PXYLP1, PYCARD, PYCR1, PYCR2, PYCR3, PYGB,
PYGM, PYGO1, PYGO2, PYM1, PYROXD1, PYURF, PYY, QARS1, QDPR, QKI, QNG1, QPCTL, QRICH1, QRICH2, QRSL1, QSER1, QSOX1, QSOX2, QTGAL, QTMAN, QTRT1, QTRT2, R3HCC1, R3HCC1L, R3HDM1,
R3HDM2, R3HDM4, RAB10, RAB11A, RAB11B, RAB11FIP1, RAB11FIP2, RAB11FIP3, RAB11FIP4, RAB11FIP5, RAB12, RAB13, RAB14, RAB15, RAB17, RAB18, RAB1A, RAB1B, RAB20, RAB21, RAB22A, RAB23, RAB24, RAB26, RAB27A,
RAB27B, RAB28, RAB29, RAB2A, RAB2B, RAB30, RAB31, RAB33B, RAB34, RAB35, RAB36, RAB37, RAB38, RAB39A, RAB39B, RAB3A, RAB3B, RAB3C, RAB3D, RAB3GAP1, RAB3GAP2, RAB3IL1, RAB3IP, RAB40B, RAB40C,
RAB4A, RAB4B, RAB5A, RAB5B, RAB5C, RAB5IF, RAB6A, RAB7A, RAB7B, RAB8A, RAB8B, RAB9A, RABAC1, RABEP1, RABEP2, RABEPK, RABGAP1, RABGAP1L, RABGEF1, RABGGTA, RABGGTB, RABIF, RABL2A, RABL2B, RABL3,
RABL6, RAC1, RAC2, RAC3, RACGAP1, RACK1, RAD1, RAD17, RAD18, RAD21, RAD21L1, RAD23A, RAD23B, RAD50, RAD51, RAD51AP1, RAD51AP2, RAD51B, RAD51C, RAD51D, RAD52, RAD54B, RAD54L, RAD9A, RAD9B,
RADX, RAE1, RAF1, RAG1, RAG2, RAI1, RAI14, RAI2, RALA, RALB, RALBP1, RALGAPA1, RALGAPA2, RALGAPB, RALGDS, RALGPS1, RALGPS2, RALY, RAMAC, RAMP1, RAMP2, RAN, RANBP1, RANBP10, RANBP2,
RANBP3, RANBP6, RANBP9, RANGAP1, RANGRF, RAP1A, RAP1B, RAP1GAP, RAP1GAP2, RAP1GDS1, RAP2A, RAP2B, RAP2C, RAPGEF1, RAPGEF2, RAPGEF3, RAPGEF5, RAPGEF6, RAPGEFL1, RAPH1, RARA, RARG, RARRES1, RARS1, RARS2,
RASA1, RASA2, RASA3, RASA4, RASAL1, RASAL2, RASAL3, RASD1, RASD2, RASGEF1B, RASGEF1C, RASGRP1, RASGRP2, RASGRP3, RASGRP4, RASIP1, RASL10B, RASL11A, RASL11B, RASL12, RASSF1, RASSF2, RASSF3, RASSF4, RASSF5,
RASSF7, RASSF8, RAVER1, RAVER2, RB1, RB1CC1, RBAK, RBAK-RBAKDN, RBBP4, RBBP5, RBBP6, RBBP7, RBBP8, RBBP9, RBCK1, RBFA, RBFOX2, RBIS, RBKS, RBL1, RBL2, RBM10, RBM12, RBM12B, RBM14,
RBM15, RBM15B, RBM17, RBM18, RBM19, RBM20, RBM22, RBM23, RBM25, RBM26, RBM27, RBM28, RBM3, RBM33, RBM34, RBM38, RBM39, RBM4, RBM42, RBM43, RBM44, RBM45, RBM47, RBM48, RBM4B,
RBM5, RBM6, RBM7, RBM8A, RBMS1, RBMS3, RBMX, RBMX2, RBMXL1, RBP5, RBPJ, RBPMS, RBPMS2, RBSN, RBX1, RC3H1, RC3H2, RCAN1, RCAN3, RCBTB1, RCBTB2, RCC1, RCC1L, RCC2, RCCD1,
RCE1, RCHY1, RCL1, RCN1, RCN2, RCN3, RCOR1, RCOR2, RCOR3, RCSD1, RDH10, RDH11, RDH13, RDH14, RDH5, RDM1, RDX, REC8, RECK, RECQL, RECQL4, RECQL5, REEP2, REEP3, REEP4,
REEP5, REEP6, REG4, REL, RELA, RELB, RELCH, RELL1, RELL2, RELT, RENBP, REPIN1, REPS1, REPS2, RER1, RERE, RERG, RESF1, REST, RET, RETNLB, RETREG1, RETREG2, RETREG3, RETSAT,
REV1, REV3L, REX1BD, REXO1, REXO2, REXO4, REXO5, RFC1, RFC2, RFC3, RFC4, RFC5, RFESD, RFFL, RFK, RFLNA, RFNG, RFT1, RFTN1, RFWD3, RFX1, RFX2, RFX3, RFX5, RFX7,
RFXANK, RFXAP, RGCC, RGL1, RGL2, RGL3, RGL4, RGMB, RGP1, RGS1, RGS10, RGS12, RGS14, RGS16, RGS19, RGS2, RGS20, RGS3, RGS5, RGS6, RGS7, RGS9, RGS9BP, RHBDD1, RHBDD2,
RHBDD3, RHBDF1, RHBDF2, RHBDL1, RHBDL3, RHCE, RHEB, RHEBL1, RHEX, RHNO1, RHOA, RHOB, RHOBTB1, RHOBTB3, RHOC, RHOD, RHOF, RHOG, RHOH, RHOQ, RHOT1, RHOT2, RHOV, RHPN1, RHPN2,
RIBC1, RIC1, RIC3, RIC8A, RIC8B, RICTOR, RIDA, RIF1, RIGI, RILP, RILPL1, RILPL2, RIMBP2, RIMKLA, RIMKLB, RIMOC1, RIMS1, RIMS3, RIN1, RIN3, RING1, RINL, RINT1, RIOK1, RIOK2,
RIOK3, RIOX1, RIOX2, RIPK1, RIPK2, RIPK4, RIPOR1, RIPOR2, RIT1, RITA1, RLF, RLIG1, RLIM, RMC1, RMDN1, RMDN3, RMI1, RMI2, RMND1, RMND5A, RMND5B, RMP64, RNASE11, RNASE4, RNASE6,
RNASEH1, RNASEH2A, RNASEH2B, RNASEH2C, RNASEK, RNASEK-C17orf49, RNASEL, RNASET2, RND1, RND2, RND3, RNF10, RNF103, RNF11, RNF111, RNF113A, RNF114, RNF115, RNF121, RNF122, RNF123, RNF126, RNF13, RNF130, RNF135,
RNF138, RNF139, RNF14, RNF141, RNF144A, RNF145, RNF146, RNF149, RNF150, RNF151, RNF157, RNF166, RNF167, RNF168, RNF169, RNF170, RNF175, RNF181, RNF185, RNF186, RNF187, RNF19A, RNF19B, RNF2, RNF20,
RNF207, RNF208, RNF212, RNF212B, RNF213, RNF214, RNF215, RNF216, RNF217, RNF220, RNF225, RNF227, RNF24, RNF25, RNF26, RNF31, RNF32, RNF34, RNF38, RNF4, RNF40, RNF41, RNF43, RNF44, RNF5,
RNF6, RNF7, RNF8, RNFT1, RNFT2, RNGTT, RNH1, RNLS, RNMT, RNPEP, RNPEPL1, RNPS1, RO60, ROBO1, ROBO3, ROCK1, ROCK2, ROGDI, ROM1, ROMO1, ROPN1L, ROR1, ROR2, RORA, RORB,
RP1, RP2, RP9, RPA1, RPA2, RPA3, RPAIN, RPAP1, RPAP2, RPAP3, RPE, RPEL1, RPF1, RPF2, RPGR, RPGRIP1, RPGRIP1L, RPH3A, RPH3AL, RPIA, RPL10, RPL10A, RPL11, RPL12, RPL13,
RPL13A, RPL14, RPL15, RPL17, RPL17-C18orf32, RPL18, RPL18A, RPL19, RPL21, RPL22, RPL22L1, RPL23, RPL23A, RPL24, RPL26, RPL26L1, RPL27, RPL27A, RPL28, RPL29, RPL3, RPL31, RPL32, RPL34, RPL35,
RPL35A, RPL36, RPL36A, RPL36A-HNRNPH2, RPL36AL, RPL37, RPL37A, RPL38, RPL39, RPL39L, RPL3L, RPL4, RPL41, RPL5, RPL6, RPL7, RPL7A, RPL7L1, RPL8, RPL9, RPLP0, RPLP1, RPLP2, RPN1, RPN2,
RPP14, RPP21, RPP25, RPP25L, RPP38, RPP40, RPRD1A, RPRD1B, RPRD2, RPRM, RPS10, RPS10-NUDT3, RPS11, RPS12, RPS13, RPS14, RPS15, RPS15A, RPS16, RPS17, RPS18, RPS19, RPS19BP1, RPS2, RPS20,
RPS21, RPS23, RPS24, RPS25, RPS26, RPS27, RPS27A, RPS27L, RPS28, RPS29, RPS3, RPS3A, RPS4X, RPS5, RPS6, RPS6KA1, RPS6KA2, RPS6KA3, RPS6KA4, RPS6KA5, RPS6KA6, RPS6KB1, RPS6KB2, RPS6KC1, RPS6KL1,
RPS7, RPS8, RPS9, RPSA, RPTOR, RPUSD1, RPUSD2, RPUSD3, RPUSD4, RRAD, RRAGA, RRAGB, RRAGC, RRAGD, RRAS, RRAS2, RRBP1, RREB1, RRM1, RRM2, RRM2B, RRN3, RRP1, RRP12, RRP15,
RRP1B, RRP36, RRP7A, RRP8, RRP9, RRS1, RSAD1, RSAD2, RSBN1, RSBN1L, RSF1, RSL1D1, RSL24D1, RSPH1, RSPH14, RSPH3, RSPH6A, RSPH9, RSPO2, RSPO3, RSPRY1, RSRC1, RSRC2, RSRP1, RSU1,
RTBDN, RTCA, RTCB, RTEL1, RTEL1-TNFRSF6B, RTF2, RTKN, RTKN2, RTL10, RTL3, RTL8A, RTL8C, RTN2, RTN3, RTN4, RTN4IP1, RTN4R, RTN4RL1, RTN4RL2, RTP3, RTP4, RTRAF, RTTN, RUBCN, RUBCNL,
RUFY1, RUFY2, RUFY4, RUMY1, RUMY2, RUNDC1, RUNDC3A, RUNDC3B, RUNX1, RUNX1T1, RUNX3, RUSC1, RUSC2, RUSF1, RUVBL1, RUVBL2, RWDD1, RWDD2A, RWDD2B, RWDD3, RWDD4, RXFP3, RXRA, RXRB, RXYLT1,
RYBP, RYK, RYR1, RYR2, S100A1, S100A11, S100A13, S100A14, S100A2, S100A3, S100A4, S100A6, S100B, S100PBP, S100Z, S1PR1, S1PR2, S1PR4, S1PR5, SAA1, SAAL1, SAC3D1, SACK1C, SACK1D, SACK1E,
SACK1G, SACK1H, SACM1L, SACS, SAE1, SAFB, SAFB2, SALL2, SAMD10, SAMD11, SAMD12, SAMD13, SAMD14, SAMD15, SAMD3, SAMD4A, SAMD4B, SAMD7, SAMD8, SAMHD1, SAMM50, SAMSN1, SAMTOR, SANBR, SAP130,
SAP18, SAP25, SAP30, SAP30BP, SAP30L, SAPCD2, SAR1A, SAR1B, SARAF, SARDH, SARM1, SARNP, SARS1, SARS2, SART1, SART3, SASH3, SASS6, SAT1, SAT2, SATB2, SATL1, SAV1, SAXO1, SAXO2,
SAXO5, SAXO6, SAYSD1, SBDS, SBF1, SBF2, SBK1, SBNO1, SBNO2, SBSPON, SC5D, SCAF1, SCAF11, SCAF4, SCAF8, SCAI, SCAMP1, SCAMP2, SCAMP3, SCAMP4, SCAMP5, SCAND3, SCAP, SCAPER, SCARB1,
SCARB2, SCCPDH, SCD, SCD5, SCFD1, SCFD2, SCG3, SCGB2A1, SCGB2B2, SCGB3A2, SCHIP1, SCIMP, SCIN, SCLT1, SCLY, SCMH1, SCML1, SCML2, SCN1A, SCN1B, SCN2A, SCN3B, SCN4B, SCN8A, SCNM1,
SCNN1A, SCNN1B, SCNN1D, SCNN1G, SCO1, SCO2, SCOC, SCP2, SCPEP1, SCRG1, SCRIB, SCRN1, SCRN2, SCRN3, SCRT1, SCRT2, SCT, SCUBE1, SCUBE2, SCX, SCYGR10, SCYL1, SCYL2, SCYL3, SDAD1,
SDC1, SDC3, SDCBP, SDCCAG8, SDE2, SDF2, SDF2L1, SDF4, SDHA, SDHAF1, SDHAF2, SDHAF3, SDHAF4, SDHB, SDHC, SDHD, SDK1, SDK2, SDR39U1, SDR42E1, SDS, SDSL, SEC11A, SEC11C, SEC13,
SEC14L1, SEC14L5, SEC16A, SEC16B, SEC22A, SEC22B, SEC22C, SEC23A, SEC23B, SEC23IP, SEC24A, SEC24B, SEC24C, SEC24D, SEC31A, SEC61A1, SEC61A2, SEC61B, SEC61G, SEC62, SEC63, SECISBP2, SECISBP2L, SECTM1, SEH1L,
SEL1L, SEL1L3, SELE, SELENOF, SELENOH, SELENOI, SELENOK, SELENOM, SELENOO, SELENOS, SELENOT, SELENOW, SELL, SELPLG, SEM1, SEMA3A, SEMA3B, SEMA3D, SEMA3F, SEMA4A, SEMA4B, SEMA4C, SEMA4D, SEMA4F, SEMA5A,
SEMA5B, SEMA6A, SEMA6B, SEMA6C, SEMA7A, SENP1, SENP2, SENP3, SENP3-EIF4A1, SENP5, SENP6, SENP7, SENP8, SEPHS1, SEPSECS, SEPTIN1, SEPTIN10, SEPTIN11, SEPTIN2, SEPTIN4, SEPTIN5, SEPTIN6, SEPTIN7, SEPTIN8, SEPTIN9,
SERAC1, SERBP1, SERF2, SERGEF, SERHL2, SERINC1, SERINC3, SERINC4, SERINC5, SERP1, SERPINA9, SERPINB1, SERPINB6, SERPINB8, SERPINB9, SERPINE1, SERPINH1, SERPINI1, SERTAD1, SERTAD2, SERTAD3, SESN1, SESN2, SESN3, SESTD1,
SET, SETBP1, SETD1A, SETD1B, SETD2, SETD3, SETD4, SETD5, SETD6, SETD7, SETD9, SETDB1, SETDB2, SETMAR, SETX, SEZ6, SEZ6L, SEZ6L2, SF1, SF3A1, SF3A2, SF3A3, SF3B1, SF3B2, SF3B3,
SF3B4, SF3B5, SF3B6, SFI1, SFMBT1, SFMBT2, SFN, SFPQ, SFR1, SFSWAP, SFT2D1, SFT2D2, SFT2D3, SFTA2, SFTPB, SFTPC, SFXN1, SFXN2, SFXN3, SFXN4, SFXN5, SGCA, SGCB, SGCE, SGF29,
SGK1, SGK2, SGK3, SGMS1, SGO1, SGO2, SGPL1, SGPP1, SGPP2, SGSH, SGSM2, SGSM3, SGTA, SGTB, SH2B1, SH2B2, SH2B3, SH2D2A, SH2D3A, SH2D3C, SH2D4A, SH2D4B, SH2D5, SH2D6, SH2D7,
SH3BGR, SH3BGRL, SH3BGRL3, SH3BP1, SH3BP2, SH3BP5, SH3BP5L, SH3GL1, SH3GLB1, SH3GLB2, SH3KBP1, SH3PXD2A, SH3PXD2B, SH3RF1, SH3RF3, SH3TC1, SH3YL1, SHANK2, SHARPIN, SHB, SHBG, SHC1, SHC4, SHCBP1, SHCBP1L,
SHE, SHF, SHFL, SHISA5, SHISA8, SHISA9, SHISAL2A, SHKBP1, SHLD1, SHLD2, SHLD3, SHMT1, SHMT2, SHOC1, SHOC2, SHOX2, SHPK, SHPRH, SHQ1, SHROOM1, SHROOM3, SIAE, SIAH1, SIAH2, SIDT1,
SIDT2, SIGIRR, SIGLEC10, SIGLEC15, SIGLEC6, SIGLECL1, SIGMAR1, SIK2, SIK3, SIKE1, SIL1, SIMC1, SIN3A, SIN3B, SINHCAF, SIPA1, SIPA1L1, SIPA1L2, SIPA1L3, SIRAL1, SIRAL2, SIRPB1, SIRPB2, SIRPG, SIRT1,
SIRT2, SIRT3, SIRT4, SIRT5, SIRT6, SIRT7, SIVA1, SIX1, SIX5, SKA1, SKA2, SKA3, SKAP1, SKAP2, SKI, SKIC2, SKIC3, SKIC8, SKIDA1, SKIL, SKP1, SKP2, SLA, SLA2, SLAIN1,
SLAIN2, SLAMF1, SLAMF6, SLAMF7, SLAMF8, SLBP, SLC10A2, SLC10A3, SLC10A7, SLC11A2, SLC12A1, SLC12A2, SLC12A4, SLC12A6, SLC12A7, SLC12A8, SLC12A9, SLC13A1, SLC13A3, SLC14A1, SLC14A2, SLC15A3, SLC15A4, SLC16A1, SLC16A10,
SLC16A11, SLC16A13, SLC16A3, SLC16A5, SLC16A6, SLC16A7, SLC17A5, SLC17A7, SLC17A9, SLC18B1, SLC19A1, SLC19A2, SLC1A1, SLC1A3, SLC1A4, SLC1A5, SLC20A1, SLC20A2, SLC22A11, SLC22A15, SLC22A16, SLC22A23, SLC22A31, SLC22A4, SLC22A5
